# mmu-miR-7024-3p

Organism: Mus musculus
Source: DIANA-TarBase v9

Targets supported by HITS-CLIP (2):
Smad4, Tln1
